Gene set: laminin-11 complex
Species: Homo sapiens
Database: Enrichr library Jensen COMPARTMENTS
Set type: proteins located in a subcellular compartment
Resource: http://compartments.jensenlab.org/

Genes (11):
- AGRN (agrin)
- ITGA6 (integrin subunit alpha 6)
- ITGB1 (integrin subunit beta 1)
- LMNA (lamin A/C)
- LMNB1 (lamin B1)
- MUSK (muscle associated receptor tyrosine kinase)
- NPHS1 (NPHS1 adhesion molecule, nephrin)
- PLAT (plasminogen activator, tissue type)
- PLG (plasminogen)
- PTPRO (protein tyrosine phosphatase receptor type O)
- VCAN (versican)
